Transcription factor: TERF2 (telomeric repeat binding factor 2)
Species: Homo sapiens
Database: ChEA3 tissue library, hematopoietic
Content: genes co-expressed with the factor in samples of this tissue

Co-expressed genes (300):
RP11-738O11.12, ENPP7P13, AC005609.2, RP11-213L8.1, OR5B3, RP11-864G5.7, KRTAP19-7, PRAMEF13, DYNLL1P5, DEFB128, ATP5MC1P6, ELOBP4, OR5M5P, RP1-290F12.3, PTCD2P1, PALS1, SAPCD2P1, GPR119, OR8B8, SUMO2P17, PIGCP2, JAG1, MRPL45P1, RP4-597N16.1, RP11-24M17.5,
YBEY, KGD4, AL022344.2, OR8B9P, EXD3, RP11-344N17.13, AGAP14P, AP000936.5, AC124944.4, ZNF587P1, GABRA6, RP1-127L4.10, CRB1, MTCO1P23, RP11-693J15.3, MTCO2P23, TRMT112P7, KRT8P29, RP11-510I6.3, FOXH1, OSER1, FEM1AP3, SEC14L5, RP11-375D13.1, SPIN4,
SLC13A3, RP11-38O23.3, RP11-313I2.7, CTB-113I20.1, EIF4A3P1, HSPE1P10, RP11-281B1.2, OR8A2P, ZCCHC3, CTBP2P2, ABT1P1, GS1-54N10.1, OR5AC4P, CHRND, CTC-360J11.6, RP11-767C6.1, CTD-2011G17.1, CTD-2356P16.6, TRBV6-8, RP11-86K22.1, TAAR2, ACSM5, RP11-380N8.6, ADAMTSL5, RP3-357I16.1,
OR8B4, BCL9, REG1CP, KBTBD12, GPR62, HMGB3P18, AC079987.2, RP11-453O22.1, THUMPD3P1, AF186192.5, UMPS, NF1P5, CHCHD2P1, OR2J3, VSTM2B, SEC22C, POM121L4P, CSN3, NPAP1, KRT18P51, TRIM48, MTX1, OR6N2, MARCHF5, SERBP1P4,
SPATS2L, SV2C, ATG4AP1, NDUFS5P5, OR7K1P, TTC34, SUMO2, MARK2P13, OR6C5P, AC006262.11, ACTRT1, UBOX5, RFC3P1, RP11-174F8.1, SPATA31F2P, RPL7AP58, OR56B1, OR6C68, RP11-536C10.13, ZNF221, DNAI4, SLC7A9, RP11-747H12.3, TIPE1, TMEM208,
SLC35E2A, BOLA2P2, OR1A2, CEP76, DCC, SLC1A6, RP11-347H15.6, RP11-324E6.4, ALDH7A1, RALGPS2, GIN1, TMEM229B, RPL35AP26, TYRO3, BPIFB6, H2BC16P, CFAP418, VN1R10P, CTAGE14P, TGIF2, TLL2, VENTXP7, TIAM2, GAL3ST1, BKGD,
ZFP64, DNAH9, ZNF85, DENND2C, AGMAT, ACOT4, RP11-260N14.1, RP11-204E4.4, ZG16, IGHVII-43-1D, TMOD2, GTF2IP22, RP4-560B9.4, SH2D3A, CH507-145C22.2, ELMO3, AJAP1, SCIN, OR5BK1P, MOCS1P1, PSAT1P3, SLFN12, KLC4, MTND2P19, CNDP2,
MTF2, KCNA7, CXADRP2, VPS37A, OR7G2, NEK4P2, AC005255.6, PDHX, HTR1E, MTND1P20, DISP2, SCGB1D5P, ZNHIT3, AARSD1, TRIM60, IFNA17, ARL5AP4, CCDC187, ANKRD13D, RP5-961K14.2, RNF11P2, CAMSAP1, MRS2, FBXO24, CYP4B1,
CDH15, COLEC10, CTC-535M15.1, CFAP221, B4GALT4, VNN3P, ZNF425, PCDHA12, RAB13, GDPD2, AL353898.1, RP11-548K12.2, RP11-478B9.3, RP1-13D10.5, FAM90A28P, NPFFR2, KCNC2, CORIN, KRT18P65, HMCN2, PLPP2, CERK, NEUROG3, DNAJA1, ALOX12P2,
ARHGEF39, APBA1, CFHR1, DFFB, APOBEC1, RP11-310N16.1, FBXO45, P2RX5-TAX1BP3, SWAP70, LRRC56, RPL23AP62, TXNP4, EPN2, RGS17, SLX4IP, CLEC4M, PUS3, PLA2G4D, ARHGEF4, DMKN, SSTR2, FCF1P6, TLCD3B, ADAMTS4, PCDHA10,
PLA2G4C, BICDL2, VDAC1P7, ST7L, LGALS4, RPTOR, CX3CL1, BNIPL, C6orf141, ARL11, CYP1A2, RP11-382D8.5, NIPAL3, AC007559.1, PRUNE1, RPP14, ERV3-1, TP53RK, UNK, RP11-564C24.1, INMT, RP1-296G17.3, MINAR2, C9orf85, RP11-14I17.1,
RP5-1099C19.2, AC073065.3, POLR1A, PDE4C, EIF1AX, HABP2, KRT18P36, MOBP, CTD-2552B11.3, SLC22A10, RP11-616M17.1, RP11-90H3.1, ZNF876P, TTC16, PCDHB9, AMER3, RP11-638L3.2, GPR83, WNK4, USP9YP3, ZNF101, MPPED2, DSG3, PIWIL2, AGBL4
